Organism: Homo sapiens
Source: ChEA3, GTEx co-expression library
Content: the 300 genes whose expression follows the factor's most closely across GTEx samples

Co-expressed genes (300):
ANKRD49, PRPF38B, PAN3, ZNF655, ERI3, NFATC2IP, ANKZF1, UHRF2, ZNF700, ERCC5, ZNF816, IKBKB, CTC1, NADSYN1, TSEN54, ZNF207, USP3, KDM4C, PINK1, KHNYN, MED23, CLUHP3, ADAT2, FAAP100, OGT,
GGA3, NUP85, METTL17, NGRN, FBXL6, TOP3B, DDX39B, POLM, PPP4R3A, ZNF266, STOML1, AKTIP, SUSD6, FNBP4, PTPN18, BTN2A2, STAT6, MOCS2, MUTYH, IRF3, INTS6L, CCDC92, ARL2, RASA2, ATPAF1,
ZNF468, CXXC1, SRSF2, XRCC3, PRR14, ETFRF1, RAD9A, MAML1, CASP2, SNHG1, ZNF276, UROS, MRFAP1, GET1, TNFRSF14, RCE1, ZNF12, ZNF853, OSBPL1A, DCLRE1C, WDR55, WDR33, TYK2, IFT22, LINC00882,
FAM193B, SSH3, NFE2L3, PROSER1, NT5C, ACYP2, ZNF335, PCGF3, TEPSIN, HABP4, CNOT2, HDAC11, LSM8, TTC31, LYRM2, PARK7, BTN3A1, GTF2H5, INTS4, CLK2, POLR2I, PMS2P3, SYTL1, NUDT3, PRP4K,
RAD51-AS1, ZCCHC17, IDUA, ZCRB1, YWHAE, SNTA1, AKAP17A, DOK5, ZCCHC8, ZNF841, SAP18, DGKA, ZNF384, CEPT1, NKIRAS1, HDDC2, MDM4, COPS9, PCMT1, NUTF2, BTN2A1, CCNL2, EPB41, TEX2, PRPF39,
PFDN1, SERP2, PEX10, ZNF428, HAUS3, NDUFA5, TENT4A, UBA7, TRABD, IL16, MCM3AP-AS1, CACNA2D3, TIAL1, DENND2D, RTL8C, NAA38, MICOS13, NVL, ADPGK, ADCK5, VPS16, ARHGEF1, NORAD, WSB2, RTL6,
ATF6B, GCSH, OAZ2, ENOX1, BRWD3, MFSD8, BBS5, MON1A, ZNF589, LRRC45, AP4B1-AS1, PCYT1B, DDX55, MAP4, ANKHD1, SFI1, ADCY2, ARHGAP35, MRAS, WDR11, EMC7, CFAP263, IPO13, ANAPC11, NEIL2,
SF3B1, ATP2A3, FAM161B, NECAB1, HDGFL3, HNRNPH1, BRD3OS, P2RX4, HNRNPD, FAM111A, FBXL17, TEP1, RNF14, RBM39, UBE2M, TTC13, LOH12CR2, SEL1L3, CNOT6L, ZNF317, EVI5L, ISCA1, AMOT, PWWP2A, MCM9,
TNK1, ZBTB47, SP140L, LINC01285, TTC1, POLG, CCDC88B, ARNT2, RCAN3, PSMA3-AS1, BTG1, MRI1, EMC4, ELOC, RHOT2, DNAL1, CASC2, ZFHX4-AS1, RHEB, PLA2G4B, DDX27, SHISA4, POLR2F, LY6G5B, CAPN15,
KIFAP3, NTPCR, DNAAF9, ZNF224, IGSF11, IQCK, RNF11, RNPEP, ATP1A2, TELO2, MITD1, CYB5D2, SLIRP, ATP13A1, KHDC4, DIDO1, NCAM2, ALDH16A1, PFN2, ST3GAL3, ATAD2B, PFDN2, NDUFA8, ATXN10, ATP6V1E1,
PCDH9, TUSC2, SLC25A33, ZMYM6, UBL5, CD99L2, CCNT2, CD2AP, SNRNP25, SNHG12, PPP2R2B, CHST1, LRRC4C, TENT2, FDX2, ELF1, PTBP1, ELOB, ZFC3H1, B4GALT2, SIRT7, SELENOW, C1orf122, SKP1, FAM13A-AS1,
FOXG1, RNF157, HSPBP1, AKAP6, RBM33, PRKD2, LINS1, DNAJC30, APOO, ZSCAN16-AS1, CERKL, GHITM, ARRDC1, STK32C, NPAT, TRADD, PRPF3, CACNA1F, DCLK2, VPS36, CDK2AP1, ZNF767P, NDUFB8, ASB1, PRKN

Transcription factor: ZNF600 (zinc finger protein 600)
